microRNA set: monocyte extravasation (GO:0035696)
Species: Homo sapiens
Database: miEAA, GO Annotations indirect mature

microRNAs (62):
hsa-miR-5684, hsa-miR-4509, hsa-miR-6731-3p, hsa-miR-6756-5p, hsa-miR-4460, hsa-miR-4744, hsa-miR-4259, hsa-miR-6514-3p, hsa-miR-106a-5p, hsa-miR-6769a-3p, hsa-miR-335-5p, hsa-miR-323a-5p, hsa-miR-1287-3p, hsa-miR-532-5p, hsa-miR-876-3p, hsa-miR-4691-5p, hsa-miR-203b-5p, hsa-miR-1293, hsa-miR-4701-3p, hsa-miR-4286, hsa-miR-873-5p, hsa-miR-4483, hsa-miR-4633-5p, hsa-miR-618, hsa-miR-4323,
hsa-miR-6851-5p, hsa-miR-665, hsa-miR-1245a, hsa-miR-6783-5p, hsa-miR-4328, hsa-miR-20a-5p, hsa-miR-363-5p, hsa-miR-1251-5p, hsa-miR-3165, hsa-miR-6777-3p, hsa-miR-2355-5p, hsa-miR-1262, hsa-miR-6792-3p, hsa-miR-17-5p, hsa-miR-6766-5p, hsa-miR-6749-3p, hsa-miR-6745, hsa-miR-6741-5p, hsa-miR-8071, hsa-miR-744-3p, hsa-miR-3943, hsa-miR-4680-5p, hsa-miR-4536-5p, hsa-miR-6880-5p, hsa-miR-141-5p,
hsa-miR-4539, hsa-miR-3124-3p, hsa-miR-1238-3p, hsa-miR-670-3p, hsa-miR-6736-5p, hsa-miR-140-5p, hsa-miR-615-3p, hsa-miR-7847-3p, hsa-miR-6811-3p, hsa-miR-6718-5p, hsa-miR-214-5p, hsa-miR-3689d
